Relations of Homo sapiens HARS1 in curated interaction databases, through Pathway Commons

HARS1 interacts with AACS (BioGRID) [PMID 35831314]; AARSD1 (BioGRID) [PMID 22863883]; ACBD3 (BioGRID) [PMID 22863883]; AGR2 (BioGRID) [PMID 30575818]; ANXA5 (BioGRID) [PMID 22939629]; BAP1 (BioGRID) [PMID 35446349]; BIRC3 (BioGRID) [PMID 30948266]; C9orf78 (BioGRID) [PMID 26344197]; CALCOCO2 (BioGRID) [PMID 33545068]; CALU (BioGRID) [PMID 22863883]; CCNF (BioGRID) [PMID 36114006]; CHMP4C (BioGRID) [PMID 31586073]; CIT (BioGRID) [PMID 31586073]; CKAP5 (BioGRID) [PMID 26344197]; COPS5 (BioGRID) [PMID 31950832]; CUL5 (BioGRID) [PMID 35831314]; DAG1 (IntAct) [PMID 30914516]; DCTN5 (BioGRID) [PMID 35831314]; DDB1 (BioGRID) [PMID 35831314]; DHRS11 (BioGRID) [PMID 26344197]; DHX36 (BioGRID) [PMID 35831314]; DTD1 (BioGRID) [PMID 26344197]; DYNLL1 (BioGRID) [PMID 35831314]; EEF1A1 (BioGRID) [PMID 35831314]; EEF1A2 (BioGRID) [PMID 35831314].
HARS1 interacts with EEF1B2 (BIND/BioGRID/HPRD) [PMID 11829477]; EEF1G (BIND/BioGRID/HPRD) [PMID 11829477]; EFTUD2 (BioGRID) [PMID 22863883]; EIF2D (BioGRID) [PMID 22939629, 26344197]; ELAC2 (BioGRID) [PMID 22863883, 26344197]; FEN1 (BioGRID) [PMID 22863883]; FLNB (BioGRID) [PMID 35831314]; G6PD (BioGRID) [PMID 22939629, 26344197, 35831314]; GARS1 (BioGRID) [PMID 26344197]; GART (BioGRID) [PMID 35831314]; GCN1 (BioGRID) [PMID 26344197]; GTF2E1 (BioGRID) [PMID 22863883]; HARS2 (IntAct/BioGRID) [PMID 28514442, 33961781]; HNRNPF (BioGRID) [PMID 26344197]; HNRNPH1 (BioGRID) [PMID 35831314]; HSPA8 (BioGRID) [PMID 35831314]; INS (BioGRID) [PMID 32457219]; IPO7 (BioGRID) [PMID 22863883]; KARS1 (BioGRID) [PMID 35831314]; KRT18 (BioGRID) [PMID 35831314]; LIMA1 (BioGRID) [PMID 35831314]; LRRK2 (IntAct/BioGRID) [PMID 31046837]; MAPT (IntAct) [PMID 26269332]; MARS1 (BioGRID) [PMID 26344197]; MAX (BIND) [PMID 12808131].
HARS1 interacts with MCM2 (BioGRID) [PMID 25963833]; MOV10 (BioGRID) [PMID 22658674]; MSX2 (BioGRID) [PMID 35356984]; MTNR1B (IntAct/BioGRID) [PMID 26514267]; MYC (BIND/BioGRID) [PMID 12808131, 35013218]; NEDD8 (IntAct) [PMID 18274552]; NHLRC2 (BioGRID) [PMID 31594818]; NSF (BioGRID) [PMID 35831314]; NSUN2 (BioGRID) [PMID 22863883]; NTRK1 (BioGRID) [PMID 25921289]; NUDC (BioGRID) [PMID 35831314]; NUP50 (BioGRID) [PMID 35831314]; NXF1 (BioGRID) [PMID 22658674]; OGT (BioGRID) [PMID 32994395]; PAPOLG (BioGRID) [PMID 26344197]; PCBP1 (BioGRID) [PMID 35831314]; PCLAF (BioGRID) [PMID 26344197]; PEPD (BioGRID) [PMID 35831314]; PFAS (BioGRID) [PMID 35831314]; PFDN1 (BioGRID) [PMID 22863883]; PHB1 (BioGRID) [PMID 27025967]; PI4KA (BioGRID) [PMID 22939629]; PLS3 (BioGRID) [PMID 26344197]; PPL (BioGRID) [PMID 35831314]; PRKN (BioGRID) [PMID 35509820].
HARS1 interacts with PRRC1 (BioGRID) [PMID 26344197]; PRRC2C (BioGRID) [PMID 35831314]; PSMC5 (BIND/BioGRID) [PMID 15604093]; PSMD13 (BioGRID) [PMID 35831314]; PTGES3L-AARSD1 (BioGRID) [PMID 22863883]; PTPDC1 (IntAct/BioGRID) [PMID 27880917]; PTPN2 (IntAct/BioGRID) [PMID 27880917]; RAB1A (BioGRID) [PMID 35831314]; RAF1 (BioGRID) [PMID 36244648]; RARS1 (BioGRID) [PMID 35831314]; RNF114 (BioGRID) [PMID 35831314]; RPL5 (HPRD) [PMID 8049265]; RPUSD2 (BioGRID) [PMID 22863883]; RRAS (BioGRID) [PMID 35831314]; SARS1 (BioGRID) [PMID 26344197]; SEPTIN9 (BioGRID) [PMID 35831314]; SERPINH1 (BioGRID) [PMID 35831314]; SGCZ (IntAct/BioGRID) [PMID 26186194, 28514442, 33961781]; SHMT1 (BioGRID) [PMID 22863883]; SNF8 (BioGRID) [PMID 22863883]; SNW1 (BioGRID) [PMID 26344197]; SOX2 (BioGRID) [PMID 34732716]; SPDL1 (BioGRID) [PMID 26344197]; SUGT1 (BioGRID) [PMID 35831314]; SYNCRIP (BioGRID) [PMID 35831314].
HARS1 interacts with TAF1 (BIND) [PMID 12808131]; TARS1 (HPRD) [PMID 8049265]; THG1L (BioGRID) [PMID 22863883]; THUMPD1 (BioGRID) [PMID 26344197]; TNIK (IntAct/BioGRID) [PMID 17043677, 31413325]; TRAF2 (BioGRID) [PMID 35831314]; TRAF6 (IntAct) [PMID 17353931]; TRIM67 (BioGRID) [PMID 36215168]; TTC1 (BioGRID) [PMID 22863883]; TTC3 (IntAct) [PMID 35914814]; TTC39A (BioGRID) [PMID 35831314]; VARS1 (BioGRID) [PMID 35831314]; WARS1 (BioGRID) [PMID 26344197]; WDR5 (BioGRID) [PMID 26344197]; WEE2-AS1 (BioGRID) [PMID 36168628]; XPO5 (BioGRID) [PMID 22863883]; YWHAZ (BioGRID) [PMID 35831314].